# Asymmetric Crying Face Association

Organism: Homo sapiens
Source: Enrichr library GeDiPNet 2023
Set type: genes associated with a disease
Resource: http://gedipnet.bicnirrh.res.in/

Genes (14):
- ARVCF (ARVCF delta catenin family member)
- CHD7 (chromodomain helicase DNA binding protein 7)
- COMT (catechol-O-methyltransferase)
- EYA1 (EYA transcriptional coactivator and phosphatase 1)
- GP1BB (glycoprotein Ib platelet subunit beta)
- HIRA (histone cell cycle regulator)
- JMJD1C (jumonji domain containing 1C)
- KCNMA1 (potassium calcium-activated channel subfamily M alpha 1)
- KCNMA1-AS1 (KCNMA1 antisense RNA 1)
- PIGN (phosphatidylinositol glycan anchor biosynthesis class N)
- RREB1 (ras responsive element binding protein 1)
- SEC24C (SEC24 homolog C, COPII component)
- TBX1 (T-box transcription factor 1)
- UFD1 (ubiquitin recognition factor in ER associated degradation 1)
